GO term: detection of lipopolysaccharide
Species: Arabidopsis thaliana
Database: Gene Ontology annotations
Description: The series of events in which a lipopolysaccharide stimulus is received by a cell and converted into a molecular signal. Lipopolysaccharide is a major component of the cell wall of gram-negative bacteria.
Identifier: GO:0032497
Synonyms: detection of LPS
Parent terms: is a detection of molecule of bacterial origin; is a response to lipopolysaccharide
Aspect: biological process
Evidence codes: IMP mutant phenotype

Genes annotated directly (1):
- SD1-29 (S-domain-1 29): acts upstream of or within, IMP PMID:25729922
